type 2 neuromedin U receptor binding
Macaca mulatta, Gene Ontology annotations

Binding to a type 2 neuromedin U receptor.

Identifier: GO:0031840
Parent terms: is a neuromedin U receptor binding
Aspect: molecular function
Evidence codes: IEA electronic annotation

Genes annotated directly (1):
- NMU (neuromedin U): enables, IEA
